# PMC7327349 SF1

Organism: Homo sapiens
Source: Enrichr library PFOCR Pathways 2023
Set type: genes read from a pathway figure of a published paper
Resource: https://pfocr.wikipathways.org/

Genes (9):
- ELL (elongation factor for RNA polymerase II)
- FADD (Fas associated via death domain)
- LCN2 (lipocalin 2)
- MMP3 (matrix metallopeptidase 3)
- MMP9 (matrix metallopeptidase 9)
- MPI (mannose phosphate isomerase)
- PLG (plasminogen)
- TRA (T cell receptor alpha locus)
- TRAF6 (TNF receptor associated factor 6)

Study: PMC7327349
